TLN1 (Homo sapiens): relations recorded in curated interaction databases

TLN1 interacts with ABI1 (IntAct/BioGRID) [PMID 23414517]; ACTA1 (HPRD) [PMID 10581178]; ACTC1 (BioGRID) [PMID 30890647]; ACTN1 (BioGRID) [PMID 35831314]; ADD1 (BioGRID) [PMID 35831314]; AGR2 (BioGRID) [PMID 30575818]; ANKRD55 (BioGRID) [PMID 31620119]; APEX1 (BioGRID) [PMID 28986522]; ARHGAP31 (IntAct/BioGRID) [PMID 32203420, 35044719]; ASB9 (BioGRID) [PMID 24337577]; ATG16L1 (BioGRID) [PMID 30196744]; ATG9B (BioGRID) [PMID 34131310]; ATP1A1 (BioGRID) [PMID 35681168]; AZIN2 (BioGRID) [PMID 30545799]; B3GNT2 (BioGRID) [PMID 33961781]; BAG2 (BioGRID) [PMID 33961781]; BAG6 (IntAct/BioGRID) [PMID 26496610]; BAP1 (BioGRID) [PMID 35446349]; BCAR1 (BioGRID) [PMID 35831314]; BICD2 (BioGRID) [PMID 28718761]; BIRC3 (BioGRID) [PMID 30948266]; BLNK (BioGRID) [PMID 21822214]; BLVRA (IntAct/BioGRID) [PMID 26186194, 28514442, 33961781]; BMI1 (IntAct) [PMID 34316702]; BRCA1 (BioGRID) [PMID 26831064].
TLN1 interacts with CARS1 (BioGRID) [PMID 35831314]; CC2D1B (BioGRID) [PMID 22863883]; CCDC6 (BioGRID) [PMID 35044719]; CCL3L1 (BioGRID) [PMID 33961781]; CCL3L3 (BioGRID) [PMID 33961781]; CCNF (BioGRID) [PMID 36114006]; CD177 (IntAct) [PMID 21193407]; CDC5L (IntAct/BioGRID) [PMID 20467437]; CDH1 (BioGRID) [PMID 25468996, 35831314]; CDK2 (BioGRID) [PMID 21319273]; CDK5 (BioGRID) [PMID 19363486]; CERS2 (BioGRID) [PMID 33961781]; CFTR (IntAct) [PMID 36012204]; CLTC (BioGRID) [PMID 35831314]; CNBP (BioGRID) [PMID 35831314]; CTNNB1 (BioGRID) [PMID 27684187, 35831314]; CUL7 (BioGRID) [PMID 24711643]; CXCR2 (IntAct) [PMID 21876773]; CYLD (BioGRID) [PMID 31067453]; CYP1A1 (BioGRID) [PMID 26186194]; DAG1 (BioGRID) [PMID 18341635]; DARS1 (BioGRID) [PMID 22939629]; DCAF15 (BioGRID) [PMID 31452512]; DDR1 (IntAct) [PMID 22057045]; DISC1 (IntAct) [PMID 31413325].
TLN1 interacts with DNM1L (IntAct/BioGRID) [PMID 29128334]; DOK1 (BioGRID) [PMID 19843520]; DUT (BioGRID) [PMID 33961781]; E2F4 (BioGRID) [PMID 35253629]; EEF1A1 (BioGRID) [PMID 35831314]; EFL1 (BioGRID) [PMID 35831314]; EFTUD2 (BioGRID) [PMID 28515276]; EGFR (IntAct/BioGRID) [PMID 16273093]; EIF4A1 (BioGRID) [PMID 35831314]; EMC1 (BioGRID) [PMID 27342126]; EP300 (BioGRID) [PMID 33742100]; EPB41L2 (BioGRID) [PMID 35831314]; ERBB2 (IntAct/BioGRID) [PMID 16273093]; ESR1 (IntAct/BioGRID) [PMID 31527615]; ESR2 (BioGRID) [PMID 29509190]; EZH2 (BioGRID) [PMID 36517590]; FAF1 (BioGRID) [PMID 22863883]; FAM114A1 (BioGRID) [PMID 22863883]; FANCD2 (BioGRID) [PMID 31180492]; FBXO43 (BioGRID) [PMID 34645483]; FGB (IntAct/BioGRID) [PMID 28514442, 33961781]; FMO1 (IntAct/BioGRID) [PMID 35044719]; FN1 (IntAct/BioGRID) [PMID 19738201]; FOXO1 (BioGRID) [PMID 36964488]; GAPDH (BioGRID) [PMID 35831314].
TLN1 interacts with GART (BioGRID) [PMID 35831314]; GBF1 (BioGRID) [PMID 31519766]; GLUL (BioGRID) [PMID 35831314]; GPKOW (BioGRID) [PMID 26344197]; GTF2E2 (IntAct/BioGRID) [PMID 28514442, 33961781]; GTF2H4 (BioGRID) [PMID 33961781]; H2BC21 (IntAct/BioGRID) [PMID 30021884]; H2BC5 (IntAct/BioGRID) [PMID 30021884]; HAPSTR1 (BioGRID) [PMID 35776542]; HDAC1 (IntAct/BioGRID) [PMID 31980649]; HDDC3 (BioGRID) [PMID 33961781]; HEXA (BioGRID) [PMID 35831314]; HMGCS1 (BioGRID) [PMID 35831314]; HNF4A (BIND) [PMID 14988562]; HNRNPA3 (BioGRID) [PMID 35831314]; HNRNPD (IntAct/BioGRID) [PMID 26496610]; HNRNPDL (BioGRID) [PMID 35831314]; HNRNPH3 (BioGRID) [PMID 35831314]; HNRNPM (BioGRID) [PMID 35831314]; HOXC5 (BioGRID) [PMID 33961781]; HSP90AA1 (BioGRID) [PMID 31273033]; HSP90AB1 (BioGRID) [PMID 35831314]; HSPA1A (BioGRID) [PMID 32687490, 33961781]; HSPA1B (BioGRID) [PMID 32687490, 33961781]; HSPA2 (BioGRID) [PMID 33961781].
TLN1 interacts with HSPA6 (BioGRID) [PMID 35831314]; HSPA7 (BioGRID) [PMID 32687490, 33961781]; HSPA8 (IntAct/BioGRID) [PMID 29568061, 32687490, 33961781]; IARS1 (BioGRID) [PMID 22939629]; ITGA1 (BioGRID/HPRD) [PMID 11336656]; ITGA2B (HPRD) [PMID 8663236, 16546176]; ITGA4 (BioGRID) [PMID 22623428]; ITGA5 (BioGRID) [PMID 28263956]; ITGB1 (IntAct/BioGRID/HPRD) [PMID 11279249, 14691141, 15738269, 19843520, 22939629, 34131310]; ITGB2 (HPRD) [PMID 2150484]; ITGB3 (BIND/IntAct/BioGRID/HPRD) [PMID 8663236, 10497223, 11412103, 11932255, 12535520, 16546176 and 2 more]; ITGB5 (HPRD) [PMID 12606711]; ITGB7 (BioGRID/HPRD) [PMID 12606711, 19843520]; JUP (BioGRID) [PMID 35831314]; KANK4 (IntAct/BioGRID) [PMID 28514442, 33961781]; KCTD9 (BioGRID) [PMID 36055981]; KIF11 (IntAct/BioGRID) [PMID 26496610]; LGALS9 (BioGRID) [PMID 31995728]; LMBR1L (BioGRID) [PMID 31073040]; LONP1 (BioGRID) [PMID 35831314]; LRP2 (HPRD) [PMID 10827173]; LRRC61 (BioGRID) [PMID 33957083]; LRRK2 (IntAct) [PMID 31046837]; MAGEA3 (BioGRID) [PMID 31267705]; MAGEL2 (BioGRID) [PMID 34265304].
TLN1 interacts with MAPT (IntAct) [PMID 35063084]; MCM2 (BioGRID) [PMID 25963833]; MED4 (IntAct/BioGRID) [PMID 25281560]; MMGT1 (BioGRID) [PMID 27342126]; MOB3C (BioGRID) [PMID 37536630]; MOV10 (BioGRID) [PMID 22658674]; MRPL50 (IntAct/BioGRID) [PMID 26496610]; MTNR1A (IntAct/BioGRID) [PMID 26514267]; MTNR1B (IntAct/BioGRID) [PMID 26514267]; MYC (BioGRID) [PMID 29467282]; NAA40 (BioGRID) [PMID 33916271]; NAB2 (BioGRID) [PMID 22939629]; NHLRC2 (BioGRID) [PMID 31594818]; NLRP12 (IntAct) [PMID 32226298]; NMD3 (BioGRID) [PMID 26344197]; NRAP (HPRD) [PMID 10320340]; NSUN2 (BioGRID) [PMID 35831314]; NTNG1 (BioGRID) [PMID 33961781]; NTRK1 (BioGRID) [PMID 25921289]; NUDC (BioGRID) [PMID 22863883]; NUMA1 (IntAct/BioGRID) [PMID 30021884]; NXF1 (BioGRID) [PMID 22658674]; NYAP1 (IntAct/BioGRID) [PMID 35044719]; OAS3 (IntAct/BioGRID) [PMID 30833792]; OBSL1 (BioGRID) [PMID 24711643].
TLN1 interacts with OTUB1 (IntAct) [PMID 26752685]; PABPC4 (BioGRID) [PMID 35831314]; PCBP1 (BioGRID) [PMID 35102251]; PCM1 (BioGRID) [PMID 35044719]; PDE4DIP (IntAct/BioGRID) [PMID 30021884]; PER2 (BioGRID) [PMID 35122331]; PHLPP1 (BioGRID) [PMID 33397691]; PINK1 (BioGRID) [PMID 31300519]; PIP5K1C (IntAct/BioGRID) [PMID 14691141, 15738269, 23572508, 26149501, 27775029, 35044719]; PKD1 (HPRD) [PMID 11113628]; PLCB3 (BioGRID) [PMID 35831314]; PLCG1 (BioGRID) [PMID 35831314]; PLEKHA4 (BioGRID) [PMID 31091453]; PLOD2 (BioGRID) [PMID 35831314]; PLS3 (BioGRID) [PMID 35831314]; PML (BioGRID) [PMID 34795231]; PPARG (BioGRID) [PMID 30699358]; PRDX4 (BioGRID) [PMID 22863883]; PRKAR1A (BioGRID) [PMID 35831314]; PRKN (BioGRID) [PMID 35256949, 35509820]; PRNP (IntAct/BioGRID) [PMID 29791485]; PRRC2C (BioGRID) [PMID 35831314]; PSMC5 (BioGRID) [PMID 30545799]; PTK2 (BioGRID/HPRD) [PMID 7622520, 9442086, 25391654, 35831314]; PTK2B (BioGRID/HPRD) [PMID 9442086].
TLN1 interacts with PXN (BIND/BioGRID/HPRD) [PMID 7534286, 8641358, 9054445, 15163412, 22761432, 35831314]; RAF1 (BioGRID) [PMID 36244648]; RBM4 (IntAct/BioGRID) [PMID 26496610]; RDX (BioGRID) [PMID 35831314]; RET (IntAct/BioGRID) [PMID 35044719]; RGCC (IntAct/BioGRID) [PMID 26186194, 28514442, 33961781]; RHBDD1 (BioGRID) [PMID 31177093]; RICTOR (BioGRID) [PMID 35973513]; RIN3 (IntAct/BioGRID) [PMID 31413325, 32552912]; RNASEH2C (BioGRID) [PMID 26344197]; RNF123 (BioGRID) [PMID 29676528]; ROCK1 (BioGRID) [PMID 35831314]; ROCK2 (BioGRID) [PMID 35831314]; RPL35A (BioGRID) [PMID 33961781]; SAMD1 (IntAct/BioGRID) [PMID 26496610]; SAR1B (BioGRID) [PMID 35271311]; SEC62 (BioGRID) [PMID 32788342]; SEPTIN7 (BioGRID) [PMID 35831314]; SGTB (IntAct/BioGRID) [PMID 26496610]; SH2D3C (IntAct/BioGRID) [PMID 31980649]; SHMT2 (BioGRID) [PMID 22658674]; SIRT7 (BioGRID) [PMID 22586326]; SKIC3 (BioGRID) [PMID 26344197]; SMURF1 (BioGRID) [PMID 19363486]; SNRNP27 (IntAct/BioGRID) [PMID 28514442, 33961781].
TLN1 interacts with SNRPB (BioGRID) [PMID 35831314]; SNW1 (IntAct/BioGRID) [PMID 20467437]; SORT1 (IntAct/BioGRID) [PMID 26496610]; SP1 (BioGRID) [PMID 35831314]; SRC (BioGRID) [PMID 23242524, 35831314]; SSB (BioGRID) [PMID 35831314]; STAU1 (BioGRID) [PMID 30948266, 36232890]; STIP1 (BioGRID) [PMID 33239621]; STK33 (BioGRID) [PMID 36736316]; SULT2B1 (BioGRID) [PMID 35831314]; SUMO2 (BioGRID) [PMID 32786267]; SYNCRIP (IntAct/BioGRID) [PMID 26496610]; TCP1 (BioGRID) [PMID 35831314]; TERF2 (BioGRID) [PMID 20811636]; TES (BIND/BioGRID) [PMID 12571287, 28378594]; TGM1 (BioGRID) [PMID 33961781]; TIPARP (BioGRID) [PMID 35439318]; TIPRL (BioGRID) [PMID 35831314]; TOP3B (BioGRID) [PMID 35748872]; TP53 (IntAct/BioGRID) [PMID 34591612]; TPTE (IntAct/BioGRID) [PMID 35044719]; TPTE2 (IntAct) [PMID 35044719]; TRIM67 (BioGRID) [PMID 36215168]; TRIP6 (BioGRID) [PMID 22939629]; TUBA1A (BioGRID) [PMID 18341635].
TLN1 interacts with TXLNG (BioGRID) [PMID 22939629]; TXNDC12 (BioGRID) [PMID 22939629]; U2AF2 (BioGRID) [PMID 26641092]; UBA1 (BioGRID) [PMID 22939629]; USP19 (BioGRID) [PMID 22939629]; VCAM1 (IntAct/BioGRID) [PMID 19738201, 22623428]; VCL (BIND/IntAct/BioGRID/HPRD) [PMID 15070891, 15163412, 18056416, 26496610, 26923917, 35271311 and 1 more]; VIRMA (BioGRID) [PMID 29507755]; WAC (BioGRID) [PMID 26344197]; WDR5 (BioGRID) [PMID 33022573]; WIF1 (BioGRID) [PMID 33961781]; YWHAQ (BioGRID) [PMID 15161933]; YWHAZ (IntAct) [PMID 15161933]; ZBTB2 (BioGRID) [PMID 33961781]; ZC3H7A (BioGRID) [PMID 30995489]; ZDHHC5 (IntAct) [PMID 31402609]; ZNRF2 (BioGRID) [PMID 33961781]; ZRANB1 (BioGRID) [PMID 35944360].
TLN1 is in a complex with ACTN1 (CORUM) [PMID 11113628]; BCAR1 (CORUM) [PMID 11113628]; CDH1 (CORUM) [PMID 11113628]; CTNNB1 (CORUM) [PMID 11113628]; ITGA2B (CORUM) [PMID 8663236]; ITGB3 (CORUM) [PMID 8663236]; JUP (CORUM) [PMID 11113628]; PKD1 (CORUM) [PMID 11113628]; PTK2 (CORUM) [PMID 11113628, 29069646]; PXN (CORUM) [PMID 11113628]; SRC (CORUM) [PMID 11113628]; THSD1 (CORUM) [PMID 29069646]; VCL (IntAct/CORUM) [PMID 11113628, 14681455, 18056416, 29045864, 29069646].